Organism: Mus musculus
Source: Enrichr library Allen Brain Atlas
Set type: genes expressed above or below the brain average in a brain structure
Resource: http://www.brain-map.org/

Up-regulated or higher (301):
Galm, Rplp0, Spint2, Cldn1, Fndc3b, Ube2u, Capsl, Enpp2, Gnpda2, Lhx1, Kcnj13, Folr1, Fkbp14, Adgre1, C21ORF62, Spg11, Rgs5, Mgmt, Pdpn, Bst1, Exoc3l, Kazald1, Il11ra1, Stx18, Pemt,
Cp, Ppp1r3a, Slc24a5, Gdf10, Ranbp6, Sft2d2, Pcp2, Dsg2, Tmem72, Kank1, Hemk1, Lamp3, Clic3, Epgn, Cd68, Zpbp, Cd69, Fam161a, Zfp36l2, Neurl3, Stxbp3, F5, Dll4, Cysltr1, Prps2,
Ca12, Prss21, Acadsb, Kcnk7, Gpr176, Vim, Pwwp3b, Axl, Appl2, Drc7, Higd1b, Col4a5, Col9a3, Gng5, Slc6a20b, Col1a2, Cflar, Foxf1, Rps10, Hbegf, Cdh15, Abca4, Dao, Rnf135, Ctsc,
Ech1, Npc2, Elovl7, Stxbp4, Cdh5, Atp5mc1, Tspan31, ZNF799, Wdhd1, Flt1, Cldn4, Cd63, Rnf7, C2ORF40, Itih5, Iqgap1, Catsper1, Acaa2, Kcne2, Sorbs3, Col8a1, C11ORF70, Sema3b, Ezr, Trem2,
Foxa3, S100a1, Itgb8, Abcg8, Lepr, Il22ra1, Alpl, Id1, Acy3, Pdgfrb, Ephx1, Pon2, Acacb, Glyat, Dab2, Clec4d, C12ORF66, Emb, Postn, Miga1, Tmem237, Mrgprg, Tmem176b, Ace, Parva,
Tmc7, Tns1, Hspb8, Lcn9, Cep70, Ptpn13, Moxd1, Cd300lg, Slc19a1, Grid2, Lgals3bp, Cep192, Atp11c, Kl, Pdia4, Itgb2, Mxra8, Pomgnt1, C1galt1c1, Gng13, Taar9, Ltbp2, Zfp69, Cul4b, Epas1,
Bcam, Ctdsp1, Glb1l3, Gcnt3, Igfbp7, Kirrel2, Slc30a5, Otor, Ttc21a, Oit3, Hsd11b1, Cd9, CTSV, Pcolce2, Dcun1d1, Plxnb2, Pole4, Pkd1l2, Ctsz, Med1, Fzd7, Timp3, Ctsd, C20ORF96, Dock6,
Psd2, Smc1b, Selenon, Lyz1, Arhgap5, Aqp1, Efs, Creld2, Cdh3, Sod3, Wls, Rp2, Slc67a2, Hdac10, Itgb5, TP53BP2, Naaa, Msx1, RNASET2, Nedd1, Pigv, Mccc1, Ampd3, Cnot2, Foxr1,
S1pr3, Eogt, Adgra3, Phldb2, Stk17b, Cab39l, Prlr, Rhpn1, Igsf5, Gm2a, Bicc1, Mavs, Epn3, C2ORF82, Dnajc3, Smpdl3a, Paqr6, Gfra3, Ubxn10, Lrp10, Ly6g5b, Izumo1, Fam3b, Arhgef19, Hgf,
Sox13, Tmprss11a, Fap, Wfdc2, Igfbp2, Sostdc1, Etfa, Mr1, Htr2b, Armc2, Slc4a5, A2m, Avpr2, Fbxl13, Arfip1, Aass, Cfap263, Als2, Krtcap2, C4ORF51, Parp4, Eya4, Fzd4, Vcam1, Krt18,
Slc31a1, Notch2, Rnh1, Bgn, Itpripl1, Cldn2, Aldh2, Ccno, Tgfb2, Agr3, Plekhg2, Col8a2, C1ORF192, Wfikkn2, Abcd3, Ppfibp2, Stil, Trpv4, Efemp1, Fads2, Rbp1, Serpinh1, Ss18, Cfh, Lvrn,
Chsy1, Atp11a, Emp1, Wfdc5, Cd82, Id3, Zkscan14, Pltp, Snx22, Man2b2, Etfb, Serpinb6a, Naa16, Mapk1ip1l, Slc29a4, Steap1, Myo7a, Nwd1, Ggh, Slc16a9, Zc3h6, F13a1, Txlna, Pbxip1, Slc16a2,
Stra6

Down-regulated or lower (300):
4833439L19Rik, 6430548M08Rik, Aadat, Abcd1, Adat1, Adck5, Add2, Agpat1, Amotl1, Amph, Amz2, Angel1, Ankrd11, Ankrd13d, Ap1s1, Ap2s1, Ap3b2, Apc, Apc2, Araf, Arfip2, Arhgef1, Arpc1a, Asb12, Aspdh,
Atp5if1, Atxn10, B3galnt1, Begain, Bin1, Bspry, Btrc, C16ORF45, C1ORF123, C5ORF30, C5ORF42, Cab39, Camta1, Cav3, Ccdc22, Ccdc28a, Cdca8, Cdh10, Celsr3, Cep290, Cer1, Chmp4c, Chst1, Cib2, Cmas,
Cntnap2, Cope, Coro1c, Cox7a2l, Cspg5, Ctnnbip1, Ctps2, Cuedc2, Cwc15, Cybrd1, Dbn1, Dbnl, Dclre1b, Dctn5, Ddhd1, Ddi2, Ddx27, Ddx39b, Dhcr7, Dap3, Dnajc8, Dnase2b, Dnttip1, Dok3, Dpf1,
Dpysl2, Dus1l, Dusp19, Dusp26, Dynlrb1, Eef1a2, Eid3, Eif4ebp2, Eipr1, Enah, Entpd7, Ep400, Epm2aip1, Ereg, Erh, Etnk1, Evl, Exosc2, F10, Fam114a2, FAM127C, Fam98c, Fancd2, Far1, Fbxl12,
Fbxo45, Fgf12, Fkbp3, Flot2, Flywch2, Fndc3a, Frmd8, Ftsj1, G3bp2, Gabarapl1, Gabra3, Gal3st1, Gart, Ggt7, Git1, Gnb1, Gpc1, Gpr17, Gprc5a, Gtpbp4, H2az1, Habp4, Hacd2, Hace1, Hectd2,
Herc2, Hirip3, Hook2, Hsd17b4, Hsf4, Htt, Ica1, Il18bp, Insyn2a, Isca1, Katnal2, Kcnq3, KIAA0930, KIAA1024L, Kif1a, Kif2c, Kras, Lbh, Lilra5, Lingo1, LOC100132146, Lrp11, Lrp3, Lrrc42, Mapk8ip2,
Mapkapk5, Mapt, Matk, Memo1, Mfap2, Mfsd6, Mllt11, Moap1, Pfn2, Mtmr6, Mycbp2, Myh11, N4bp2l1, Naa35, Nans, Ncald, Ndn, Ndufa12, Necab2, Nfx1, Nme1, Nmt2, Nol3, Nol6, Nop56,
Nsun2, Nudc, Nudt11, Nudt15, Nudt9, Nvl, Ogfod1, Olfm2, Opa1, Orc5, Osbpl10, Pacrgl, Pafah1b2, Pak3, Pam, Papss1, Pcdh1, Pcdh10, Pcsk1n, Pdxp, Phf23, Pip4k2a, Pak1, Plec, Pllp,
Ppp1r3f, Ppp2ca, Praf2, Prickle2, Prkar1b, Prmt1, Prpf19, Prr5, Psd, Psmd7, Ptcd2, Ptges3, Rab17, Rab27b, Rab2a, Rab6a, Rab6b, Rabif, Rars2, Rasgrf2, Rasgrp2, Rbck1, Rbsn, Resp18, Rgs17,
Rgs7, Rhbdd2, Rimbp2, Rnf2, Rp9, Rpap2, Rpl35a, Rsph4a, Rsph6a, Rsrc1, Rufy2, Samd11, Sart3, Scamp5, Scoc, Sec61a2, Setd1a, Sgsm1, Sgtb, Sh2d5, Sh3glb2, Slc1a1, Slc25a12, Slc29a3, Slc35b4,
Slc7a6, Smarcd3, Smc2, Sppl3, Srp14, Ssh3, Stambp, Stk32c, Stmn1, Stmn3, Stmn4, Stra8, Sugp2, Sult4a1, Sumo1, Syn1, Tbcb, Tcea2, Tceal6, Tcp1, Tead2, Tesk2, Tfpt, Tmem179, Tnnt3,
Tox3, Trex1, Trim2, Trim63, Tro, Trpc6, Tspyl4, Ttc3, Ttc8, Ttll1, Tuba1b, Tubb2a, Tut1, Ulk3, Vgf, Vps37c, Vti1b, Wdr1, Xpo1, Xrcc2, Yipf4, Ypel3, Ywhab, Zcchc7, Zfp366

Set: Lingula (I), granular layer
